# positive regulation of endothelial cell apoptotic process

Organism: Mus musculus
Source: Gene Ontology annotations
Aspect: biological process
Evidence codes: IBA biological aspect of ancestor; IDA direct assay; IEA electronic annotation; IMP mutant phenotype; ISO sequence orthology; ISS sequence or structural similarity

Any process that activates or increases the frequency, rate or extent of endothelial cell apoptotic process.

Genes annotated directly (7):
- Prkci (protein kinase C, iota): involved in, ISS; IEA; ISO
- Gper1 (G protein-coupled estrogen receptor 1): involved in, ISS; ISO
- Ecscr (endothelial cell surface expressed chemotaxis and apoptosis regulator): acts upstream of or within, ISO PMID:19416853 | involved in, IBA
- Ptpn1 (protein tyrosine phosphatase, non-receptor type 1): involved in, ISO; IEA
- Cd248 (CD248 antigen, endosialin): acts upstream of or within, IMP (positively regulates endothelial cell apoptotic process) PMID:22740442
- Xbp1 (X-box binding protein 1): involved in, ISS; ISO
- Col18a1 (collagen, type XVIII, alpha 1): acts upstream of or within, IDA (positively regulates endothelial cell apoptotic process) PMID:15188432

Genes annotated directly: involved in, IEA; ISO (8):
- Cd40lg (CD40 ligand)
- Pdcd4 (programmed cell death 4)
- Cd160 (CD160 antigen)
- Cd40 (CD40 antigen)
- Rgcc (regulator of cell cycle)
- Ngfr (nerve growth factor receptor (TNFR superfamily, member 16))
- Tgfb1 (transforming growth factor, beta 1)
- Fasl (Fas ligand)

Genes annotated directly: involved in, ISO (9):
Ano6 Ager Itga4 Thbs1 F3 Ccl2 Foxo3 Plcg1 Bmp4

Identifier: GO:2000353
Synonyms: positive regulation of apoptosis of endothelial cells; positive regulation of endothelial cell programmed cell death by apoptosis; positive regulation of killing of endothelial cells; positive regulation of programmed cell death of endothelial cells by apoptosis; positive regulation of programmed cell death, endothelial cells
Parent terms: is a positive regulation of apoptotic process; is a regulation of endothelial cell apoptotic process
Regulates: positively regulates endothelial cell apoptotic process
